Organism: Rattus norvegicus
Source: miEAA, GO Annotations indirect mature

microRNAs (2):
- rno-miR-344b-1-3p
- rno-miR-144-3p

microRNA set: positive regulation of interleukin-18 production (GO:0032741)
